# regulation of platelet-derived growth factor receptor signaling pathway

Organism: Rattus norvegicus
Source: Gene Ontology annotations
Aspect: biological process
Evidence codes: ISO sequence orthology

Any process that modulates the frequency, rate or extent of the platelet-derived growth factor receptor signaling pathway.

Genes annotated directly (2):
- Fshr (follicle stimulating hormone receptor): acts upstream of or within, ISO
- Lrig2 (leucine-rich repeats and immunoglobulin-like domains 2): acts upstream of or within, ISO

Further genes annotated to more specific terms (29):
- Adipoq (adiponectin, C1Q and collagen domain containing)
- Apod (apolipoprotein D)
- Apoe (apolipoprotein E)
- Cbl (Cbl proto-oncogene)
- Cblb (Cbl proto-oncogene B)
- F3 (coagulation factor III, tissue factor)
- F7 (coagulation factor VII)
- Glrx (glutaredoxin)
- Hgs (hepatocyte growth factor-regulated tyrosine kinase substrate)
- Hip1 (huntingtin interacting protein 1)
- Hip1r (huntingtin interacting protein 1 related)
- Ift20 (intraflagellar transport 20)
- Il1b (interleukin 1 beta)
- Il1r1 (interleukin 1 receptor type 1)
- Inppl1 (inositol polyphosphate phosphatase-like 1)
- Lox (lysyl oxidase)
- Lrp1 (LDL receptor related protein 1)
- Mir296 (microRNA 296)
- Myocd (myocardin)
- Ndrg4 (NDRG family member 4)
- Nherf1 (NHERF family PDZ scaffold protein 1)
- Npr2 (natriuretic peptide receptor 2)
- Nrp1 (neuropilin 1)
- Phf14 (PHD finger protein 14)
- Ptgir (prostaglandin I2 receptor)
- Ptpn2 (protein tyrosine phosphatase, non-receptor type 2)
- Ptprj (protein tyrosine phosphatase, receptor type, J)
- Snca (synuclein alpha)
- Src (SRC proto-oncogene, non-receptor tyrosine kinase)

Identifier: GO:0010640
Synonyms: regulation of platelet-derived growth factor receptor signalling pathway
Parent terms: is a regulation of signal transduction
Regulates: regulates platelet-derived growth factor receptor signaling pathway
Child terms with annotated genes: positive regulation of platelet-derived growth factor receptor signaling pathway (10); negative regulation of platelet-derived growth factor receptor signaling pathway (15); regulation of platelet-derived growth factor receptor-alpha signaling pathway (5); regulation of platelet-derived growth factor receptor-beta signaling pathway (8)
